Gene list: Skin colour 1717
Species: Homo sapiens
Database: Enrichr library UK Biobank GWAS v1
Set type: genes mapped to variants associated with a trait
Resource: https://www.ukbiobank.ac.uk/tag/gwas/

Genes (179):
DEFB115 UQCC1 ACHE GORAB RASSF9 ACSS1 HMOX2 SLC38A4 DSTYK FOSL2 ZBTB21 DCT COMMD7 TGDS ATP1B3 SLC45A2 SCRN2 CDT1 SOS2 DNMT3B HERC2 ZBTB38 TMEM255A GRM5 BRD10
CHMP4B SPIRE2 RAB32 GRB2 C11orf58 MARK3 ITCH CRTC3 CNTN1 MLANA SIK1 MMP24 ADGRV1 ANGPTL2 ANKRD11 MYH7B MARVELD3 GOLGA8M FOXD3 PATZ1 NANP KIF3B AP3B2 EZR TTC27
SRPK2 SP6 ATP2B1 IL33 BTN3A2 FRG1BP TMCC2 PIEZO1 CEP250 PPARGC1B OCA2 CPM CNTLN GCKR CHORDC1 LEKR1 IL16 TENT5A TRIM77 CNBD2 FANCA EFL1 VMP1 KIF9 ZSCAN31
ALX1 LRRIQ1 SOX2 MED13L SLC24A5 ADO RAB38 RABGAP1 EPHA4 HLA-F TPCN2 ATP11A ZNF184 HIVEP3 PIGU ZBTB20 TRPM1 ATXN7L1 VSX1 PLAT BNC2 EFR3B IRF4 FZD9 UBC
SCD GTF2H1 SRRT KIAA0930 ZC3H11D PPP6R3 YIPF4 RAB11FIP2 CADM2 PLA2G6 SOX6 NINL THADA SLC6A17 MSX2 SGIP1 ID4 TBC1D30 FAM182B HCK DEFB124 ATP10A SLAIN1 PRDM7 DYDC1
TRPS1 MGAT4C CNTN5 TSPAN10 TRIM49 PXMP4 RALY GSE1 CBFA2T3 ZFPM1 TPX2 BPIFA2 SLC24A4 KIAA1755 TYR ARNT ERRFI1 HMCN1 SEC16A ASIP AHR XYLT2 JADE2 CYBRD1 UGT1A1
POC1B NCOA6 ARL15 PSORS1C1 CCND1 TYRP1 CDK5RAP1 PDE6G KITLG PKHD1 SOX5 CTNNBL1 MITF ATP8B4 RUNX3 GAB2 TMTC3 TANK PDE4B COX4I2 PDE4D POMC FAT3 RBBP5 CYP1B1
RAB5IF DDB1 MROH8 MAST4
